# PMC2895650__F1

Organism: Homo sapiens
Source: Harmonizome dataset PFOCR Pathway Figure Associations 2023
Set type: pathway

Multi-Variant Pathway Association Analysis Reveals the Importance of Genetic Determinants of Estrogen Metabolism in Breast and Endometrial Cancer Susceptibility (Pathway Figure Optical Character Recognition, )

Genes (7):
UGT2B4, GSTP1, COMT, STS, NAT1, NAT2, HSD11B1

Study: PMC2895650
Link: https://pfocr.wikipathways.org/figures/PMC2895650__F1.html
